# apical junction complex

Organism: Sus scrofa
Source: Gene Ontology annotations
Aspect: cellular component
Evidence codes: IBA biological aspect of ancestor; IEA electronic annotation; ISS sequence or structural similarity

A functional unit located near the cell apex at the points of contact between epithelial cells, which in vertebrates is composed of the tight junction, the zonula adherens, and desmosomes and in some invertebrates, such as Drosophila, is composed of the subapical complex (SAC), the zonula adherens and the septate junction. Functions in the regulation of cell polarity, tissue integrity and intercellular adhesion and permeability.

Genes annotated directly (4):
- CCDC85C (coiled-coil domain containing 85C): is active in, IBA | located in, IEA
- CCDC88C (coiled-coil domain containing 88C): is active in, IEA
- FBF1 (Fas binding factor 1): colocalizes with, IEA
- RHOA (ras homolog family member A): located in, ISS; IEA

Genes annotated directly: located in, IEA (8):
- SAPCD2 (suppressor APC domain containing 2)
- CDH1 (cadherin 1)
- CTNNB1 (catenin beta 1)
- PKN2 (protein kinase N2)
- ACTB (actin beta)
- ACTG1 (actin gamma 1)
- CGNL1 (cingulin like 1)
- CRB1 (crumbs cell polarity complex component 1)

Genes annotated directly: is active in, IBA (9):
- AJM1 (apical junction component 1 homolog)
- NECTIN1 (nectin cell adhesion molecule 1)
- NECTIN2 (nectin cell adhesion molecule 2)
- NECTIN3 (nectin cell adhesion molecule 3)
- PARD3 (par-3 family cell polarity regulator)
- PARD3B (par-3 family cell polarity regulator beta)
- SHROOM1 (shroom family member 1)
- SHROOM2 (shroom family member 2)
- SHROOM4 (shroom family member 4)

Further genes annotated to more specific terms (114):
PALS1 CLDN18 ASH1L MAGI1 WNK3 SYMPK TJP3 TJP1 A0A8W4FD93 FRMD4B JAM3 CLDN22 RAPGEF2 CXADR CLDN23 AMOT EPCAM RIGI CLDN1 CCND1 MARVELD3 FRMD4A RAP2B ANK3 WNK4
RAB13 POPDC1 CLDN25 CRB2 CLDN7 A0A5G2QVP8 A0A5G2QLA5 PDCD6IP LSR A0A5G2QTZ8 ILDR2 RPGRIP1L MPP7 FRMPD2 YAP1 CLDN2 MARVELD2 OCEL1 VASP CLDN14 A0A5G2QWZ7 PARD6B USP53 CDH5 UBN1
CLMP CLDN19 TACSTD2 JAM2 LIN7B A0A8W4FG12 CLDN20 CLDN4 CLDN15 A0A8W4FKP1 A0A5G2RAP4 CYTH3 CLDN8 CYTH1 MAGI3 PLEKHA7 AMOTL1 CRB3 ECT2 EPPK1 PATJ POPDC2 VCL POPDC3 IGSF5
LIN7A F11R LIN7C JAML ARHGAP17 TJP2 AMOTL2 WWTR1 RAP2C CDK4 PARD6A ILDR1 TBCD ESAM VAPA NPHP1 TGFBR1 POF1B CLDN17 OCLN PARD6G CLDN11 CLDN10 CLDN16 CLDN5
CLDN6 TRAF4 I3LDL2 SH3BP1 C1QTNF5 APC MICALL2 ARHGEF2 KIFC3 CGN AOC1 A0A287B9M0 CLDN9 MPDZ

Identifier: GO:0043296
Synonyms: apical cell junction complex; apical junction
Parent terms: is a cell-cell junction
Child terms with annotated genes: zonula adherens (3); bicellular tight junction (114); subapical complex (5)
